# Vissers-Bodmer syndrome

Organism: Homo sapiens
Source: Rat Genome Database disease ontology annotations
Evidence codes: IAGP association of genotype and phenotype

A syndrome that is characterized by global developmental delay with variably impaired intellectual development, speech delay, motor delay, and behavioral abnormalities apparent from infancy and that has material basis in heterozygous mutation in the CNOT1 gene on chromosome 16q21.

Genes annotated directly (1):
- CNOT1 (CCR4-NOT transcription complex subunit 1): IAGP from ClinVar; IAGP from OMIM; IAGP from ClinVar PMID:23186163; 3 more

Identifier: DOID:0081397
Synonyms: VIBOS
Parent terms: is a autosomal dominant disease; is a intellectual disability; is a syndrome; is a speech disorder
